Organism: Mus musculus
Source: miEAA, NPInter mature

microRNAs (1):
mmu-miR-376b-3p

microRNA set: Tpm3
